# Charcot-Marie-Tooth disease type 4D

Organism: Mus musculus
Source: Alliance of Genome Resources disease annotations
Evidence codes: IEA electronic annotation; TAS traceable author statement

A Charcot-Marie-Tooth disease type 4 that has material basis in homozygous mutation in the N-myc downstream-regulated gene-1 (NDRG1) on chromosome 8q24.

Associated genes (1):
- Ndrg1 (N-myc downstream regulated gene 1): implicated, TAS (Ndrg1<tm1Myta>) PMID:15082788; TAS (Ndrg1<em1Lxli>) PMID:35708320 | implicated via orthology, IEA based on NDRG1 (Hsa)

Identifier: DOID:0110186
Synonyms: Charcot-Marie-Tooth disease, demyelinating, autosomal recessive, type 4D; Charcot-Marie-Tooth disease, demyelinating, type 4D; Charcot-Marie-Tooth neuropathy, type 4D; CMT4D; hereditary motor and sensory neuropathy, LOM type; HMSN4D
Parent terms: is a Charcot-Marie-Tooth disease type 4; is a autosomal recessive disease; is a Refsum disease
